# RP11-226L15.5

Organism: Homo sapiens
Source: miEAA, NPInter precursor

microRNAs (2):
- hsa-mir-6766
- hsa-mir-216b
